Organism: Homo sapiens
Source: Harmonizome dataset GO Molecular Function Annotations
Set type: molecular function
Association: gene-molecular function associations from curated gene annotations
Measurement: association by literature curation

Genes (14):
BST2 COL4A3 FETUB LXN NGF RECK SPOCK1 SPOCK3 TIMP1 TIMP2 TIMP3 TIMP4 WFIKKN1 WFIKKN2

Set: metalloendopeptidase inhibitor activity
Stops, prevents or reduces the activity of metalloendopeptidases, enzymes that catalyze the hydrolysis of nonterminal peptide bonds in a polypeptide chain and contain a chelated metal ion at their active sites which is essential to their catalytic activity. (Gene Ontology, GO_0008191)
Link: http://amigo.geneontology.org/amigo/term/GO:0008191
